Gene set: IFNG-AS1
Species: Homo sapiens
Database: Enrichr library lncHUB lncRNA Co-Expression
Set type: genes whose expression correlates most with the named gene across public RNA-seq samples
Resource: https://amp.pharm.mssm.edu/lnchub/

Genes (100):
AKNA, ARHGAP25, ARHGAP30, ARHGAP9, BLK, BTK, BTLA, CCR4, CD180, CD19, CD22, CD226, CD27, CD28, CD37, CD40LG, CD48, CD53, CD79A, CD80, CLEC17A, CLEC2D, CNR2, CORO1A, CXCR6,
CYTIP, DERL3, DNAJC5B, FCMR, FCRL1, FCRL3, FCRL5, FERMT3, GCSAM, GPR18, HCLS1, HLA-DOB, HVCN1, ICAM3, ICOS, IKZF1, IKZF3, IL10RA, IL12RB1, IL16, IL21R, IRF8, JAK3, KBTBD8, KCNA3,
KLHL6, KLRG1, LAPTM5, LAX1, LIMD2, LPXN, LY9, MAP4K1, MS4A1, NCF1, NLRC3, P2RY10, PARP15, PAX5, PIK3CG, PLA2G2D, POU2AF1, POU2F2, PTPRC, PTPRCAP, PYHIN1, RAC2, RASAL3, RHOH, SAMD3,
SAMSN1, SASH3, SCIMP, SHISAL2A, SLAMF6, SLAMF7, SLFN12L, SNX20, SP140, STK17B, STK4, TAGAP, TENT5C, TIGIT, TLR10, TNFRSF13C, TNFRSF17, VAV1, VPREB3, WAS, WDFY4, WIPF1, ZC3H12D, ZNF80, ZNF831
